Organism: Pseudomonas aeruginosa PAO1
Source: Gene Ontology annotations
Aspect: biological process
Evidence codes: IMP mutant phenotype

Genes annotated directly (1):
- relA (GTP pyrophosphokinase): involved in, IMP PMID:15385461

GO term: stringent response
A specific global change in the metabolism of a bacterial cell (the downregulation of nucleic acid and protein synthesis, and the simultaneous upregulation of protein degradation and amino acid synthesis) as a result of starvation.
Identifier: GO:0015968
Parent terms: is a cellular response to starvation
